Disease: developmental delay and seizures with or without movement abnormalities
Species: Homo sapiens
Database: Rat Genome Database disease ontology annotations
Description: A syndromic intellectual disability characterized by global developmental delay, variable intellectual disability, and early-onset seizures with a myoclonic component that has material basis in heterozygous mutation in the DHDDS gene on chromosome 1p36.
Identifier: DOID:0080473
Synonyms: DEDSM
Parent terms: is a autosomal dominant disease; is a syndromic intellectual disability; is a epilepsy
Evidence codes: IAGP association of genotype and phenotype

Genes annotated directly (2):
- DHDDS (dehydrodolichyl diphosphate synthase subunit): IAGP from OMIM; IAGP from ClinVar PMID:21295282; IAGP from ClinVar PMID:23934111; 2 more
- DHTKD1 (dehydrogenase E1 and transketolase domain containing 1): IAGP from ClinVar PMID:25741868
